GO term: spliceosomal tri-snRNP complex assembly
Species: Dictyostelium discoideum
Database: Gene Ontology annotations
Description: The formation of a tri-snRNP complex containing U4 and U6 (or U4atac and U6atac) snRNAs and U5 snRNAs and associated proteins. This includes reannealing of U4 and U6 (or U4atac and U6atac) snRNAs released from previous rounds of splicing to reform the U4/U6 snRNP (or U4atac/U6atac snRNP) as well as the subsequent association of the U5 snRNP with the U4/U6 snRNP (or U4atac/U6atac snRNP) to form a tri-snRNP that is ready to reassemble into another spliceosome complex.
Identifier: GO:0000244
Synonyms: assembly of spliceosomal tri-snRNP; spliceosomal tri-snRNP assembly
Parent terms: is a spliceosomal snRNP assembly
Aspect: biological process
Evidence codes: IBA biological aspect of ancestor; IEA electronic annotation; ISS sequence or structural similarity

Genes annotated directly (4):
- DDB_G0269300 (hypothetical protein): involved in, IBA
- prpf31 (pre-mRNA processing factor 31): involved in, IEA
- prpf4B (DYRK family protein kinase): involved in, ISS
- prpf6 (PRP1 splicing factor domain-containing protein): involved in, IBA
